# Optic Neuropathy

Organism: Homo sapiens
Source: Harmonizome dataset DisGeNET Gene-Disease Associations
Set type: disease
Association: gene-disease associations curated from genetic association studies
Measurement: genetic association by data aggregation from genome-wide association and other genetic association studies

Genes (53):
THY1, EDN1, PRPS1, TNF, AKR1B1, MT-ND4, MYOC, MOG, PMP22, SEMA6A, NDUFA13, MFN2, ACE, NANOS2, NDUFA1, AQP4, ESR1, KIF1A, HMGB1, TP53, EPO, KARS1, TSHR, TULP1, SSBP1,
TUB, NTRK2, USP7, CRP, RTN4IP1, PGR, TLR9, PTEN, P2RY6, OPA3, ACO2, MT-ATP8, KNTC1, WFS1, NOS2, KIF1B, CASP3, DPYSL2, MAPK8, OPA1, APOE, MMD, WDHD1, CDK5, MT-ND6,
RAG1, SOD2, MT-ND1

Link: https://www.disgenet.org/browser/0/1/0/C3887709
